Organism: Homo sapiens
Source: Harmonizome dataset ENCODE Histone Modification Site Profiles
Set type: histone modification site profile
Association: gene-histone modification site profile associations by modification of histone near gene in cell line
Measurement: histone DNA-binding by ChIP-seq

Genes (2163):
A4GALT, AAAS, AACS, AADAT, AAGAB, AAK1, AAMDC, AAMP, AANAT, AAR2, AARD, AARS1, AARS2, AARSD1, AASDH, AASDHPPT, AASS, AATF, ABAT, ABCA1, ABCA11P, ABCA17P, ABCA2, ABCA3, ABCA5,
ABCA7, ABCA8, ABCA9, ABCB10, ABCB4, ABCB6, ABCB7, ABCB8, ABCB9, ABCC1, ABCC10, ABCC3, ABCC4, ABCC5, ABCC6P1, ABCC6P2, ABCD1, ABCD2, ABCD3, ABCD4, ABCE1, ABCF2, ABCF3, ABCG2, ABCG4,
ABHD1, ABHD10, ABHD11, ABHD12, ABHD13, ABHD14A, ABHD14A-ACY1, ABHD14B, ABHD15, ABHD17A, ABHD17B, ABHD17C, ABHD18, ABHD2, ABHD3, ABHD4, ABHD5, ABHD6, ABHD8, ABI1, ABI2, ABI3BP, ABL1, ABL2, ABLIM1,
ABLIM2, ABLIM3, ABRACL, ABT1, ABTB1, ABTB2, ABTB3, ACAA1, ACAA2, ACACA, ACAD10, ACAD11, ACAD8, ACAD9, ACADL, ACADM, ACADS, ACADSB, ACADVL, ACAP2, ACAP3, ACAT1, ACAT2, ACBD3, ACBD4,
ACBD5, ACBD6, ACBD7, ACCS, ACD, ACE, ACER2, ACER3, ACHE, ACIN1, ACKR3, ACLY, ACO1, ACO2, ACOT1, ACOT12, ACOT13, ACOT2, ACOT4, ACOT7, ACOT8, ACOT9, ACOX1, ACOX2, ACOX3,
ACP1, ACP2, ACP6, ACRBP, ACSF2, ACSF3, ACSL1, ACSL3, ACSL4, ACSL6, ACSM3, ACSS1, ACSS2, ACSS3, ACTA2, ACTB, ACTG1, ACTG2, ACTL10, ACTL6A, ACTMAP, ACTN1, ACTN2, ACTN3, ACTN4,
ACTR10, ACTR1A, ACTR1B, ACTR2, ACTR3, ACTR3B, ACTR3C, ACTR5, ACTR6, ACTR8, ACTRT3, ACVR1, ACVR1B, ACVR1C, ACVR2A, ACVR2B, ACVRL1, ACY1, ACYP1, ACYP2, ADA, ADAM10, ADAM11, ADAM12, ADAM15,
ADAM17, ADAM19, ADAM22, ADAM23, ADAM32, ADAM33, ADAM9, ADAMTS1, ADAMTS10, ADAMTS12, ADAMTS14, ADAMTS15, ADAMTS16, ADAMTS17, ADAMTS19, ADAMTS2, ADAMTS20, ADAMTS3, ADAMTS4, ADAMTS5, ADAMTS6, ADAMTS7, ADAMTS8, ADAMTS9, ADAMTS9-AS2,
ADAMTSL1, ADAMTSL4, ADAMTSL5, ADAP2, ADAR, ADARB1, ADAT1, ADAT2, ADAT3, ADCK1, ADCK2, ADCK5, ADCY1, ADCY2, ADCY3, ADCY4, ADCY5, ADCY6, ADCY8, ADCY9, ADD1, ADD2, ADD3, ADGB, ADGRA2,
ADGRA3, ADGRB2, ADGRB3, ADGRE2, ADGRE5, ADGRF3, ADGRG2, ADGRG6, ADGRL1, ADGRL2, ADGRL4, ADGRV1, ADH5, ADHFE1, ADI1, ADIPOR1, ADIPOR2, ADIRF, ADISSP, ADK, ADM, ADM2, ADM5, ADNP, ADNP2,
ADO, ADORA1, ADORA2A-AS1, ADORA2B, ADPGK, ADPRH, ADPRM, ADPRS, ADRA1B, ADRA1D, ADRA2A, ADRB1, ADRB2, ADRM1, ADSL, ADSS1, ADSS2, AEBP1, AEBP2, AEN, AFAP1, AFAP1L1, AFAP1L2, AFF1, AFF2,
AFF4, AFG3L1P, AFG3L2, AFMID, AFTPH, AGA, AGAP1, AGAP11, AGAP3, AGBL2, AGBL3, AGBL4, AGBL5, AGFG1, AGFG2, AGGF1, AGK, AGL, AGMAT, AGO1, AGO2, AGO3, AGO4, AGPAT1, AGPAT2,
AGPAT3, AGPAT4, AGPAT5, AGPS, AGRN, AGTPBP1, AGTR1, AGTRAP, AHCTF1, AHCY, AHCYL1, AHCYL2, AHDC1, AHI1, AHNAK, AHNAK2, AHR, AHSA1, AHSA2P, AIDA, AIFM1, AIFM2, AIFM3, AIG1, AIMP1,
AIMP2, AIP, AIRIM, AJM1, AJUBA, AK1, AK2, AK3, AK4, AK5, AK7, AK8, AK9, AKAP1, AKAP10, AKAP11, AKAP12, AKAP13, AKAP5, AKAP7, AKAP8, AKAP8L, AKAP9, AKIP1, AKIRIN1,
AKIRIN2, AKR1A1, AKR1B1, AKR1B15, AKR1C1, AKR1E2, AKR7A2, AKR7A3, AKT1, AKT1S1, AKT2, AKT3, AKTIP, ALAD, ALAS1, ALCAM, ALDH16A1, ALDH18A1, ALDH1A2, ALDH1A3, ALDH1B1, ALDH1L1, ALDH1L2, ALDH2, ALDH3A2,
ALDH3B1, ALDH4A1, ALDH5A1, ALDH6A1, ALDH7A1, ALDH9A1, ALDOA, ALDOC, ALG1, ALG10, ALG10B, ALG11, ALG12, ALG13, ALG14, ALG2, ALG3, ALG5, ALG6, ALG8, ALG9, ALK, ALKBH1, ALKBH2, ALKBH3,
ALKBH4, ALKBH5, ALKBH6, ALKBH7, ALKBH8, ALMS1, ALOXE3, ALPK1, ALPL, ALS2, ALS2CL, ALX1, ALYREF, AMACR, AMD1, AMDHD1, AMDHD2, AMER1, AMER2, AMFR, AMIGO1, AMIGO2, AMIGO3, AMMECR1L, AMN1,
AMOT, AMOTL1, AMOTL2, AMPD2, AMPD3, AMPH, AMT, AMZ2, AMZ2P1, ANAPC1, ANAPC10, ANAPC11, ANAPC13, ANAPC15, ANAPC16, ANAPC2, ANAPC4, ANAPC5, ANAPC7, ANG, ANGEL1, ANGEL2, ANGPT1, ANGPT2, ANGPTL1,
ANGPTL2, ANGPTL4, ANGPTL5, ANK2, ANK3, ANKAR, ANKDD1A, ANKEF1, ANKFY1, ANKH, ANKHD1, ANKHD1-EIF4EBP3, ANKIB1, ANKLE1, ANKLE2, ANKMY1, ANKMY2, ANKRA2, ANKRD1, ANKRD10, ANKRD11, ANKRD12, ANKRD13A, ANKRD13B, ANKRD13C,
ANKRD13D, ANKRD16, ANKRD17, ANKRD18A, ANKRD18B, ANKRD18DP, ANKRD19P, ANKRD20A11P, ANKRD20A2P, ANKRD20A3P, ANKRD20A4P, ANKRD20A5P, ANKRD24, ANKRD26, ANKRD26P3, ANKRD27, ANKRD28, ANKRD29, ANKRD30B, ANKRD30BL, ANKRD31, ANKRD33, ANKRD33B, ANKRD34A, ANKRD34B,
ANKRD35, ANKRD36, ANKRD36B, ANKRD36BP2, ANKRD37, ANKRD39, ANKRD40, ANKRD42, ANKRD44, ANKRD45, ANKRD46, ANKRD49, ANKRD50, ANKRD52, ANKRD53, ANKRD54, ANKRD6, ANKRD63, ANKRD9, ANKS1A, ANKS1B, ANKS3, ANKS6, ANKZF1, ANLN,
ANO1, ANO10, ANO2, ANO3, ANO4, ANO5, ANO6, ANO8, ANOS1, ANP32A, ANP32B, ANP32E, ANPEP, ANTXR1, ANTXR2, ANXA1, ANXA11, ANXA2, ANXA2R, ANXA3, ANXA4, ANXA5, ANXA6, ANXA7, AOPEP,
AOX1, AP1AR, AP1B1, AP1G1, AP1G2, AP1M1, AP1S1, AP1S2, AP1S3, AP2A1, AP2A2, AP2B1, AP2M1, AP2S1, AP3B1, AP3B2, AP3D1, AP3M1, AP3M2, AP3S1, AP3S2, AP4B1, AP4E1, AP4M1, AP4S1,
AP5M1, AP5S1, AP5Z1, APAF1, APBA1, APBA3, APBB1, APBB1IP, APBB2, APBB3, APC, APCDD1, APCDD1L, APEH, APEX1, APEX2, APH1A, APH1B, API5, APIP, APLF, APLN, APLP1, APLP2, APMAP,
APOA1, APOBEC3B, APOBEC3C, APOBEC3D, APOBEC3F, APOBEC3G, APOC1, APOC1P1, APOE, APOL1, APOL2, APOL6, APOLD1, APOM, APOO, APOOL, APP, APPBP2, APPL1, APPL2, APRT, APTX, AQP11, AQP3, AQR,
AR, ARAF, ARAP1, ARAP2, ARAP3, ARCN1, AREG, AREL1, ARF1, ARF3, ARF4, ARF5, ARF6, ARFGAP1, ARFGAP2, ARFGAP3, ARFGEF1, ARFGEF2, ARFGEF3, ARFIP1, ARFIP2, ARFRP1, ARG2, ARGLU1, ARHGAP1,
ARHGAP10, ARHGAP11A, ARHGAP11B, ARHGAP12, ARHGAP17, ARHGAP18, ARHGAP19, ARHGAP19-SLIT1, ARHGAP20, ARHGAP21, ARHGAP22, ARHGAP23, ARHGAP24, ARHGAP26, ARHGAP29, ARHGAP31, ARHGAP33, ARHGAP4, ARHGAP40, ARHGAP42, ARHGAP44, ARHGAP5, ARHGAP5-AS1, ARHGAP6, ARHGDIA,
ARHGDIB, ARHGEF1, ARHGEF10, ARHGEF10L, ARHGEF11, ARHGEF12, ARHGEF17, ARHGEF18, ARHGEF2, ARHGEF25, ARHGEF26, ARHGEF26-AS1, ARHGEF28, ARHGEF3, ARHGEF37, ARHGEF39, ARHGEF40, ARHGEF5, ARHGEF7, ARHGEF9, ARID1A, ARID1B, ARID2, ARID3A, ARID3B,
ARID4A, ARID4B, ARID5A, ARID5B, ARIH1, ARIH2, ARIH2OS, ARK2N, ARL1, ARL10, ARL13B, ARL14EP, ARL15, ARL16, ARL2, ARL2-SNX15, ARL2BP, ARL3, ARL4A, ARL4C, ARL4D, ARL5A, ARL5B, ARL5C, ARL6,
ARL6IP1, ARL6IP4, ARL6IP5, ARL6IP6, ARL8A, ARL8B, ARL9, ARMC1, ARMC10, ARMC2, ARMC3, ARMC5, ARMC6, ARMC7, ARMC8, ARMC9, ARMCX1, ARMCX2, ARMCX3, ARMCX4, ARMCX5, ARMCX5-GPRASP2, ARMCX6, ARMH1, ARMH3,
ARMH4, ARNT, ARNT2, ARPC1A, ARPC1B, ARPC2, ARPC3, ARPC4, ARPC4-TTLL3, ARPC5, ARPC5L, ARPIN, ARPIN-AP3S2, ARPP19, ARRB1, ARRB2, ARRDC1, ARRDC1-AS1, ARRDC2, ARRDC3, ARRDC4, ARSA, ARSB, ARSD, ARSI,
ARSJ, ARSK, ARSL, ART5, ARTN, ARV1, ARVCF, ARX, AS3MT, ASAH1, ASAH2B, ASAP1, ASAP2, ASAP3, ASB1, ASB13, ASB16-AS1, ASB3, ASB6, ASB7, ASB8, ASCC1, ASCC2, ASCC3, ASCL1,
ASF1A, ASF1B, ASGR1, ASH1L, ASH2L, ASIC1, ASL, ASNS, ASNSD1, ASPH, ASPHD1, ASPHD2, ASPM, ASPSCR1, ASRGL1, ASS1, ASTE1, ASTN1, ASTN2, ASXL1, ASXL2, ASXL3, ATAD1, ATAD2, ATAD2B,
ATAD3A, ATAD3B, ATAD5, ATE1, ATF1, ATF2, ATF3, ATF4, ATF5, ATF6, ATF6B, ATF7, ATF7IP, ATF7IP2, ATG10, ATG101, ATG12, ATG13, ATG14, ATG16L1, ATG16L2, ATG2A, ATG2B, ATG3, ATG4A,
ATG4B, ATG4C, ATG4D, ATG5, ATG7, ATG9A, ATIC, ATL1, ATL2, ATL3, ATM, ATMIN, ATN1, ATOH1, ATOH7, ATOH8, ATOX1, ATP10A, ATP10D, ATP11A, ATP11B, ATP13A1, ATP13A2, ATP1A1, ATP1A1-AS1,
ATP1A2, ATP1B1, ATP1B2, ATP1B3, ATP2A1, ATP2A2, ATP2A3, ATP2B4, ATP5F1A, ATP5F1B, ATP5F1C, ATP5F1D, ATP5F1E, ATP5IF1, ATP5MC1, ATP5MC2, ATP5MC3, ATP5ME, ATP5MF, ATP5MF-PTCD1, ATP5MG, ATP5MJ, ATP5PB, ATP5PD, ATP5PF,
ATP5PO, ATP6AP1, ATP6AP2, ATP6V0A1, ATP6V0A2, ATP6V0B, ATP6V0C, ATP6V0CP3, ATP6V0D1, ATP6V0E1, ATP6V0E2, ATP6V1A, ATP6V1B2, ATP6V1C1, ATP6V1D, ATP6V1E1, ATP6V1F, ATP6V1G1, ATP6V1G2, ATP6V1H, ATP7A, ATP7B, ATP8A1, ATP8A2, ATP8B1,
ATP8B2, ATP8B3, ATP9A, ATP9B, ATPAF1, ATPAF2, ATR, ATRAID, ATRIP, ATRN, ATRNL1, ATRX, ATXN1, ATXN10, ATXN1L, ATXN2, ATXN2L, ATXN3, ATXN7, ATXN7L1, ATXN7L2, ATXN7L3, ATXN7L3B, ATXN8OS, AUH,
AUNIP, AUP1, AURKA, AURKAIP1, AURKB, AUTS2, AVEN, AVL9, AVPI1, AVPR1A, AXDND1, AXIN1, AXIN2, AXL, AZI2, AZIN1, AZIN2, B2M, B3GALNT1, B3GALNT2, B3GALT2, B3GALT4, B3GALT5-AS1, B3GALT6, B3GAT2,
B3GAT3, B3GLCT, B3GNT1, B3GNT2, B3GNT4, B3GNT5, B3GNT7, B3GNT8, B3GNT9, B4GALNT1, B4GALNT2, B4GALNT3, B4GALNT4, B4GALT1, B4GALT2, B4GALT3, B4GALT4, B4GALT5, B4GALT6, B4GALT7, B9D1, B9D2, BAALC, BAALC-AS2, BABAM1,
BABAM2, BACC1, BACE1, BACE2, BACH2, BAD, BAG1, BAG2, BAG3, BAG4, BAG5, BAHCC1, BAHD1, BAIAP2, BAIAP2L1, BAK1, BAMBI, BANF1, BANK1, BANP, BAP1, BARD1, BARHL2, BASP1, BATF3,
BAX, BAZ1A, BAZ1B, BAZ2A, BAZ2B, BBC3, BBIP1, BBLN, BBOF1, BBS1, BBS10, BBS12, BBS2, BBS4, BBS5, BBS7, BBS9, BBX, BCAM, BCAP29, BCAP31, BCAR1, BCAR3, BCAS2, BCAS3,
BCAS4, BCAT1, BCAT2, BCCIP, BCDIN3D, BCHE, BCKDHA, BCKDHB, BCKDK, BCL10, BCL11A, BCL11B, BCL2, BCL2L1, BCL2L10, BCL2L11, BCL2L12, BCL2L13, BCL2L2, BCL2L2-PABPN1, BCL3, BCL6, BCL7A, BCL7B, BCL7C,
BCL9, BCL9L, BCLAF1, BCO1, BCO2, BCOR, BCR, BCRP2, BCS1L, BDH2, BDKRB2, BDNF, BDNF-AS, BDP1, BEAN1, BECN1, BEGAIN, BEND3, BEND4, BEND5, BEND6, BEST4, BET1, BET1L, BEX1,
BEX2, BEX4, BEX5, BFAR, BFSP1, BGN, BHLHA15, BHLHA9, BHLHE22, BHLHE40, BHLHE41, BHMT2, BICC1, BICD1, BICD2, BICDL1, BID, BIK, BIN1, BIN3, BIRC2, BIRC3, BIRC5, BIRC6, BIVM,
BKGD, BLCAP, BLM, BLMH, BLOC1S1, BLOC1S1-RDH5, BLOC1S2, BLOC1S3, BLOC1S4, BLOC1S5, BLOC1S5-TXNDC5, BLOC1S6, BLVRA, BLVRB, BLZF1, BMAL1, BMAL2, BMERB1, BMF, BMI1, BMP1, BMP2, BMP2K, BMP3, BMP4,
BMP5, BMP6, BMP8A, BMPER, BMPR1A, BMPR1B, BMPR2, BMS1, BMS1P1, BMS1P4, BNC1, BNC2, BNIP1, BNIP2, BNIP3, BNIP3L, BOC, BOD1, BOD1L1, BOK, BOK-AS1, BOLA1, BOLA3, BOLA3-DT, BOLL,
BOP1, BORA, BORCS6, BORCS7, BORCS7-ASMT, BPGM, BPHL, BPNT1, BPTF, BRAF, BRAP, BRAT1, BRCA1, BRCA2, BRCC3, BRD1, BRD3, BRD7, BRD8, BRD9, BRF1, BRF2, BRI3, BRI3BP, BRINP1,
BRINP2, BRINP3, BRIP1, BRIX1, BRK1, BRME1, BRMS1, BRMS1L, BROX, BRPF1, BRPF3, BRSK1, BRSK2, BRWD1, BRWD1-AS1, BRWD3, BSCL2, BSDC1, BSG, BSN, BSN-DT, BST1, BTAF1, BTBD1, BTBD10,
BTBD19, BTBD2, BTBD3, BTBD6, BTBD7, BTBD8, BTBD9, BTC, BTD, BTF3, BTF3L4, BTG1, BTG2, BTG3, BTG4, BTN1A1, BTN2A1, BTN2A2, BTN2A3P, BTN3A1, BTN3A2, BTN3A3, BTRC, BUB1, BUB1B,
BUB3, BUD13, BUD31, BYSL, BZW1, BZW2, C10orf53, C10orf67, C10orf88, C10orf95, C11orf24, C11ORF48, C11orf52, C11orf58, C11orf65, C11orf68, C11orf71, C11orf87, C11orf91, C11orf96, C12orf42, C12orf43, C12orf56, C12orf57, C12orf60,
C12orf71, C12orf75, C14orf119, C14orf132, C14orf39, C14orf93, C15orf40, C15orf61, C16orf46, C16orf86, C16orf95, C17orf100, C17orf107, C17orf58, C17orf75, C18ORF21, C18orf32, C18orf54, C19orf12, C19orf25, C19orf33, C19orf44, C19orf47, C19orf48P, C19orf53,
C19orf73, C1D, C1GALT1, C1GALT1C1, C1orf115, C1orf122, C1orf159, C1orf174, C1orf198, C1orf21, C1orf216, C1orf220, C1orf35, C1orf50, C1orf52, C1orf53, C1orf54, C1orf56, C1orf74, C1orf94, C1QBP, C1QL1, C1QL3, C1QL4, C1QTNF1,
C1QTNF2, C1QTNF3, C1QTNF6, C1R, C1RL, C1RL-AS1, C1S, C20orf144, C20orf96, C21orf58, C21orf91, C21orf91-OT1, C22orf15, C22orf23, C22orf39, C22orf46P, C2CD2, C2CD2L, C2CD3, C2CD4A, C2CD4B, C2CD4D, C2CD5, C2orf15, C2orf42,
C2orf68, C2orf69, C2orf76, C3orf18, C3orf36, C3orf38, C3orf52, C3orf62, C3orf70, C3orf80, C4orf33, C4orf36, C4orf46, C5orf15, C5orf22, C5orf24, C5orf34, C5orf52, C5orf63, C6orf118, C6orf120, C6orf132, C6orf141, C6orf52, C6orf62,
C6orf89, C7, C7orf25, C7orf57, C8G, C8orf33, C8orf34, C8orf44, C8orf44-SGK3, C8orf48, C8orf58, C8orf76, C8orf82, C9orf163, C9orf40, C9orf43, C9orf50, C9orf72, C9orf78, C9orf85, CA11, CA12, CA13, CA14, CA2,
CA3, CA5B, CA5BP1, CA8, CAAP1, CAB39, CAB39L, CABCOCO1, CABIN1, CABLES1, CABLES2, CABYR, CACFD1, CACHD1, CACNA1A, CACNA1B, CACNA1C, CACNA1D, CACNA1G, CACNA1H, CACNA1S, CACNA2D1, CACNB1, CACNB2, CACNB3,
CACNB4, CACNG4, CACNG6, CACNG8, CACTIN, CACTIN-AS1, CACUL1, CACYBP, CAD, CADM1, CADM2, CADM4, CADPS, CADPS2, CAGE1, CAHM, CALB1, CALCB, CALCOCO1, CALCOCO2, CALCRL, CALD1, CALHM2, CALM1, CALM2,
CALM3, CALR, CALR3, CALU, CALY, CAMK1, CAMK1D, CAMK1G, CAMK2D, CAMK2G, CAMK2N1, CAMK2N2, CAMK4, CAMKK1, CAMKK2, CAMKMT, CAMLG, CAMSAP1, CAMSAP2, CAMTA1, CAMTA2, CAND1, CAND2, CANT1, CANX,
CAP1, CAP2, CAPG, CAPN1, CAPN10, CAPN15, CAPN2, CAPN5, CAPN7, CAPNS1, CAPRIN1, CAPRIN2, CAPS2, CAPZA1, CAPZA2, CAPZB, CARD10, CARD11, CARD19, CARD6, CARD8, CARF, CARHSP1, CARINH, CARM1,
CARNMT1, CARS1, CARS2, CASC15, CASC2, CASC3, CASD1, CASK, CASKIN2, CASP10, CASP2, CASP3, CASP4, CASP6, CASP7, CASP8AP2, CASP9, CAST, CASZ1, CAT, CATSPER2P1, CATSPERD, CATSPERE, CATSPERG, CAV1,
CAV2, CBARP, CBFA2T2, CBFB, CBL, CBLB, CBLL1, CBLN2, CBLN3, CBR1, CBR3, CBR4, CBS, CBX1, CBX2, CBX3, CBX3P2, CBX4, CBX5, CBX6, CBX7, CBX8, CBY1, CC2D1A, CC2D1B,
CC2D2A, CC2D2B, CCAR1, CCAR2, CCBE1, CCDC102A, CCDC102B, CCDC106, CCDC107, CCDC110, CCDC112, CCDC117, CCDC12, CCDC121, CCDC122, CCDC124, CCDC126, CCDC127, CCDC13, CCDC134, CCDC136, CCDC137, CCDC138, CCDC14, CCDC140,
CCDC142, CCDC144BP, CCDC144CP, CCDC146, CCDC148, CCDC15, CCDC150, CCDC152, CCDC157, CCDC159, CCDC160, CCDC163, CCDC167, CCDC169, CCDC169-SOHLH2, CCDC170, CCDC171, CCDC174, CCDC175, CCDC178, CCDC18, CCDC180, CCDC181, CCDC184, CCDC186,
CCDC22, CCDC24, CCDC25, CCDC28A, CCDC28B, CCDC3, CCDC32, CCDC34, CCDC38, CCDC39, CCDC40, CCDC42, CCDC43, CCDC47, CCDC50, CCDC51, CCDC57, CCDC59, CCDC6, CCDC61, CCDC62, CCDC63, CCDC66, CCDC68, CCDC69,
CCDC7, CCDC71, CCDC71L, CCDC74A, CCDC74B, CCDC77, CCDC78, CCDC8, CCDC80, CCDC81, CCDC82, CCDC83, CCDC85A, CCDC85B, CCDC85C, CCDC86, CCDC87, CCDC88A, CCDC88C, CCDC89, CCDC9, CCDC90B, CCDC92, CCDC93, CCDC97,
CCDC9B, CCKAR, CCL2, CCM2, CCNA1, CCNA2, CCNB1, CCNB1IP1, CCNB2, CCNC, CCND1, CCND2, CCND3, CCNDBP1, CCNE1, CCNE2, CCNF, CCNG1, CCNG2, CCNH, CCNI, CCNI2, CCNJ, CCNJL, CCNK,
CCNL1, CCNL2, CCNO, CCNT1, CCNT2, CCNYL1, CCP110, CCPG1, CCR10, CCS, CCSAP, CCSER1, CCSER2, CCT2, CCT3, CCT4, CCT5, CCT6A, CCT6A2P, CCT6A3P, CCT6B, CCT7, CCT8, CCZ1, CCZ1B,
CD109, CD14, CD151, CD160, CD164, CD1D, CD200, CD226, CD24, CD248, CD274, CD276, CD2AP, CD2BP2, CD302, CD320, CD34, CD38, CD40, CD44, CD46, CD47, CD55, CD58, CD59,
CD63, CD70, CD72, CD81, CD82, CD83, CD8A, CD9, CD99L2, CDADC1, CDAN1, CDC123, CDC14A, CDC14B, CDC16, CDC20, CDC20B, CDC23, CDC25A, CDC25B, CDC25C, CDC26, CDC27, CDC34, CDC37,
CDC37L1, CDC40, CDC42, CDC42BPA, CDC42BPB, CDC42BPG, CDC42EP1, CDC42EP2, CDC42EP3, CDC42EP4, CDC42EP5, CDC42SE1, CDC42SE2, CDC45, CDC5L, CDC6, CDC7, CDC73, CDCA2, CDCA3, CDCA4, CDCA5, CDCA7, CDCA7L, CDCA8,
CDCP1, CDH10, CDH11, CDH12, CDH13, CDH15, CDH18, CDH2, CDH23, CDH24, CDH4, CDH6, CDH7, CDH8, CDH9, CDHR2, CDIN1, CDIP1, CDIPT, CDK1, CDK10, CDK11A, CDK11B, CDK12, CDK13,
CDK15, CDK16, CDK17, CDK18, CDK19, CDK2, CDK20, CDK2AP1, CDK2AP2, CDK4, CDK5, CDK5R1, CDK5RAP1, CDK5RAP2, CDK5RAP3, CDK6, CDK7, CDK8, CDK9, CDKAL1, CDKL1, CDKL2, CDKL3, CDKL4, CDKL5,
CDKN1B, CDKN1C, CDKN2A, CDKN2A-AS1, CDKN2AIP, CDKN2B, CDKN2B-AS1, CDKN2C, CDKN2D, CDKN3, CDNF, CDO1, CDON, CDPF1, CDR2, CDR2L, CDRT15P3, CDS1, CDS2, CDT1, CDV3, CDYL2, CEBPA, CEBPB, CEBPD,
CEBPG, CEBPZ, CECR7, CELF1, CELF2, CELF4, CELF5, CELF6, CELSR1, CELSR2, CELSR3, CEMIP, CEMP1, CENATAC, CENPA, CENPB, CENPBD1P, CENPC, CENPE, CENPF, CENPH, CENPI, CENPK, CENPL, CENPM,
CENPN, CENPO, CENPP, CENPQ, CENPS, CENPS-CORT, CENPT, CENPU, CENPV, CENPW, CEP104, CEP112, CEP120, CEP126, CEP131, CEP135, CEP15, CEP152, CEP162, CEP164, CEP170, CEP170B, CEP19, CEP192, CEP250,
CEP290, CEP295, CEP350, CEP41, CEP44, CEP55, CEP57, CEP57L1, CEP63, CEP68, CEP70, CEP72, CEP76, CEP78, CEP83, CEP85, CEP85L, CEP89, CEP95, CEP97, CEPT1, CERCAM, CERK, CERKL, CERS1,
CERS2, CERS4, CERS5, CERS6, CES2, CETN2, CETN3, CETN4P, CFAP119, CFAP161, CFAP184, CFAP20, CFAP206, CFAP20DC, CFAP210, CFAP221, CFAP263, CFAP276, CFAP298, CFAP299, CFAP300, CFAP36, CFAP410, CFAP418, CFAP43,
CFAP44, CFAP46, CFAP47, CFAP52, CFAP53, CFAP57, CFAP65, CFAP68, CFAP73, CFAP77, CFAP90, CFAP95, CFAP97D1, CHCT1, CHLSN, CIMIP5, CIMIP6, CLBA1, CLMB, COA8, COQ8A, COQ8B, COXFA4L3, CPAP, CPLANE1,
CRYBG1, CSTPP1, CYBC1, CYREN, CZIB, DCPH1, DEMA1, DEPP1, DEUP1, DGLUCY, DIPK2A, DMAC2, DMAC2L, DNAAF19, DNAAF8, DNAAF9, DNAI7, DOCK8-AS1, DORIP1, DRC2, EMSY, EPCIP-AS1, EPOP, ERG28, FAAP100,
FAAP24, FAM174C, FAM241A, FAM241B, FERRY3, FIMP1, FIRRM, FMC1, FNDC11, FSAF1, GATD3, GET3, GOLM2, GON7, GPAT3, GPAT4, GPRASP3, GRK2, GRK3, HAPSTR1, HDHD5-AS1, HDIP1, HIKESHI, HOATZ, HPF1,
HROB, IFTAP, IHO1, ILRUN, INAVA, INSYN1, INTS13, INTS15, IRX2-DT, JHY, KCNJ5-AS1, KICS2, KNL1, KYAT1, KYAT3, LIAT1, LINC02693, LINC02872, LINC02875, LINC02897, LINC02908, LINC02913, LINC03040, LINC03042, LTAP1,
LY6S-AS1, MACIR, MAIP1, MAPDA, MCUB, MEIOC, METTL26, MICOS13, MIR1915HG, MISO1, MIX23, MOSMO, MRNIP, MTNAP1, MTRES1, MTRFR, MYG1, NAXD, NAXE, NCBP3, NDUFAF8, NICOL1, NKAPD1, NOCT, NOPCHAP1,
ODAD1, ODAD2, ODAD3, ODR4, PAK6-AS1, PALM2AKAP2, PAXX, PCOTH, PEAK3, PEX39, PGCKA1, PGGHG, PHAF1, PIERCE1, POLR1G, POPDC1, POPDC1-AS1, PRMT2IP, PRXL2C, QNG1, QTGAL, RAB5IF, RBIS, REX1BD, RIMOC1,
RIOX1, RLIG1, RMC1, RMP64, RNF32-DT, RPP38-DT, RTL10, RTRAF, RUSF1, S1PR3, SAMTOR, SELENOH, SGF29, SHFL, SHLD1, SLF1, SLIRP-OT1, SMIM29, SNHG28, SNHG32, SPACA9, SPINDOC, SPMAP1, SPMIP4, SPOUT1,
SPRING1, STMP1, STUM, SVBP, TCIM, TEDC1, TEDC2, TIMM29, TLE5, TMEM121B, TMEM132E-DT, TMEM250, TMEM266, TMEM267, TMEM268, TOP6BL, TRAPPC14, TRIR, TRMO, TSLIG2, TWNK, UQCC6, VMA22, VPS35L, VPS50,
VSIR, WASHC3, WDCP, XTBD1, YJU2, YJU2B, YWHAH-AS1, ZFTA, ZNF22-AS1, ZNG1A, ZNG1B, ZNG1C, ZNG1E

Gene list: H3K4me3_astrocyte of the spinal cord_hg19_1
